Organism: Homo sapiens
Source: Enrichr library Rare Diseases GeneRIF Gene Lists
Set type: genes associated with a disease
Resource: https://www.ncbi.nlm.nih.gov/gene/about-generif

Genes (105):
- CRHR1 (corticotropin releasing hormone receptor 1)
- MIR196A1 (microRNA 196a-1)
- GRM5 (glutamate metabotropic receptor 5)
- MTOR (mechanistic target of rapamycin kinase)
- FXR2 (FMR1 autosomal homolog 2)
- ELAVL1 (ELAV like RNA binding protein 1)
- NOS1 (nitric oxide synthase 1)
- CAMK4 (calcium/calmodulin dependent protein kinase IV)
- RAN (RAN, member RAS oncogene family)
- BMPR2 (bone morphogenetic protein receptor type 2)
- ATXN10 (ataxin 10)
- BCLAF1 (BCL2 associated transcription factor 1)
- EIF4E (eukaryotic translation initiation factor 4E)
- TFAP2A (transcription factor AP-2 alpha)
- TARDBP (TAR DNA binding protein)
- AFF4 (ALF transcription elongation factor 4)
- CAPRIN1 (cell cycle associated protein 1)
- GUSB (glucuronidase beta)
- LIMK1 (LIM domain kinase 1)
- AMH (anti-Mullerian hormone)
- CMAS (cytidine monophosphate N-acetylneuraminic acid synthetase)
- AGAP2 (ArfGAP with GTPase domain, ankyrin repeat and PH domain 2)
- MIR19B1 (microRNA 19b-1)
- ASCL1 (achaete-scute family bHLH transcription factor 1)
- MIR196A2 (microRNA 196a-2)
- CYFIP2 (cytoplasmic FMR1 interacting protein 2)
- NPAS3 (neuronal PAS domain protein 3)
- ZBTB14 (zinc finger and BTB domain containing 14)
- HNRNPA2B1 (heterogeneous nuclear ribonucleoprotein A2/B1)
- SLC1A3 (solute carrier family 1 member 3)
- SEMA3F (semaphorin 3F)
- GABBR1 (gamma-aminobutyric acid type B receptor subunit 1)
- RPL10 (ribosomal protein L10)
- MSH6 (mutS homolog 6)
- MIR125A (microRNA 125a)
- MIR221 (microRNA 221)
- MECP2 (methyl-CpG binding protein 2)
- HOXB8 (homeobox B8)
- MAOA (monoamine oxidase A)
- IL10 (interleukin 10)
- MIEF2 (mitochondrial elongation factor 2)
- GPC3 (glypican 3)
- FXN (frataxin)
- CDKN1A (cyclin dependent kinase inhibitor 1A)
- GRM1 (glutamate metabotropic receptor 1)
- FOS (Fos proto-oncogene, AP-1 transcription factor subunit)
- AR (androgen receptor)
- MMP9 (matrix metallopeptidase 9)
- AFF2 (ALF transcription elongation factor 2)
- PTPN5 (protein tyrosine phosphatase non-receptor type 5)
- EEF1A1 (eukaryotic translation elongation factor 1 alpha 1)
- MSH2 (mutS homolog 2)
- NTRK2 (neurotrophic receptor tyrosine kinase 2)
- FXR1 (FMR1 autosomal homolog 1)
- HOXA1 (homeobox A1)
- GRK4 (G protein-coupled receptor kinase 4)
- TXNRD1 (thioredoxin reductase 1)
- ADAM10 (ADAM metallopeptidase domain 10)
- DGKK (diacylglycerol kinase kappa)
- MCRS1 (microspherule protein 1)
- RCAN1 (regulator of calcineurin 1)
- SMNDC1 (survival motor neuron domain containing 1)
- TDRD3 (tudor domain containing 3)
- APP (amyloid beta precursor protein)
- EZH2 (enhancer of zeste 2 polycomb repressive complex 2 subunit)
- BRCA1 (BRCA1 DNA repair associated)
- SLC6A4 (solute carrier family 6 member 4)
- HTT (huntingtin)
- CPEB1 (cytoplasmic polyadenylation element binding protein 1)
- SMN1 (survival of motor neuron 1, telomeric)
- MBD5 (methyl-CpG binding domain protein 5)
- DICER1 (dicer 1, ribonuclease III)
- ATN1 (atrophin 1)
- DLG4 (discs large MAGUK scaffold protein 4)
- WNT7A (Wnt family member 7A)
- ATXN8OS (ATXN8 opposite strand lncRNA)
- FMR1 (fragile X messenger ribonucleoprotein 1)
- SLC6A8 (solute carrier family 6 member 8)
- AFF3 (ALF transcription elongation factor 3)
- FRA2A
- ADARB1 (adenosine deaminase RNA specific B1)
- PRMT1 (protein arginine methyltransferase 1)
- SHANK1 (SH3 and multiple ankyrin repeat domains 1)
- DMPK (DM1 protein kinase)
- GDI1 (GDP dissociation inhibitor 1)
- KHDRBS1 (KH RNA binding domain containing, signal transduction associated 1)
- ARX (aristaless related homeobox)
- INHA (inhibin subunit alpha)
- NPAS1 (neuronal PAS domain protein 1)
- ATXN3 (ataxin 3)
- SYNGAP1 (synaptic Ras GTPase activating protein 1)
- TWNK (twinkle mtDNA helicase)
- NUFIP2 (nuclear FMR1 interacting protein 2)
- ATXN1 (ataxin 1)
- APEX1 (apurinic/apyrimidinic endodeoxyribonuclease 1)
- CGGBP1 (CGG triplet repeat binding protein 1)
- LMNA (lamin A/C)
- AGO2 (argonaute RISC catalytic component 2)
- BDNF (brain derived neurotrophic factor)
- CTCF (CCCTC-binding factor)
- ADAR (adenosine deaminase RNA specific)
- APOE (apolipoprotein E)
- GABRA1 (gamma-aminobutyric acid type A receptor subunit alpha1)
- KIF3C (kinesin family member 3C)
- JUN (Jun proto-oncogene, AP-1 transcription factor subunit)

Set: Fragile X syndrome
